Organism: Homo sapiens
Source: Harmonizome dataset GeneRIF Biological Term Annotations
Set type: biological term
Association: gene-biological term associations from literature-supported statements describing functions of genes
Measurement: association by literature curation

Genes (614):
PSMC1, CD40LG, XDH, TGFB1, SREBF1, IFNG, TGFBR2, S100A12, BCL2, TRAF2, RORC, TGFB2, AHR, PRKCQ, MYD88, TNFRSF12A, IL15, MMP9, MTOR, IFNA2, TLR1, LCN2, STAT3, PPIB, LPL,
HDAC7, MIR126, NTRK1, SLC39A14, IRF5, S1PR3, PLA2G2A, GPR4, TNFAIP3, LRRK2, TNFSF12, APOE, MIR21, PRKD1, IKBKE, TRPC3, GC, HSP90AB1, NOS2, IL1RN, CAMP, RASGRF1, SELE, CCL5, ECE1,
TET1, TRAF6, PRL, CD14, FCGR2B, CASP8, DEFB103B, MCAM, IRF3, DPP4, NLRP6, ZC3H12A, P2RY11, GPBAR1, MIR92B, HGF, C3, RIPK2, CD28, HIF1A, ITGAV, TSLP, VENTX, TNIP3, RPS6KA5,
MIR98, VNN3P, PDE7A, PTEN, GPR65, FCGR3A, PGLYRP2, MIR132, LGALS3, SMARCA2, NGFR, P2RY2, PDGFRB, CCL4, HAMP, SNAI1, DYSF, TICAM1, SMARCA4, CD180, MIR138-2, RETN, SDC4, TNFRSF25, CXCL8,
MAP3K5, IFIH1, IL6, TGFBI, SFRP5, ENTPD1, PARP1, CFTR, ITGB2, ITGB1, PTGES, CYP19A1, CFH, CLEC5A, NLRC5, LGALS1, STUB1, EGFR, KLF4, FLT3LG, EGR1, TLR2, NFE2L2, FOXO1, IL25,
ZNF580, TXNRD2, TNFSF8, PPARG, HMGN2, NGF, SELP, PRDM1, PPARA, HDAC1, BDKRB2, C5AR1, MAP2K2, PPARGC1A, CNR2, TRAF1, CRADD, IL31, IFI16, OLR1, RAPGEF3, IL26, ADAM17, GH1, PON2,
IL5, GRN, NCR2, CCR6, KLK1, IL32, CCR1, PRKCI, ERVW-1, AKT1, HDAC6, CXCR2, FGF2, EDN1, KIR2DL4, NLRP3, S1PR1, BACH2, CCR2, CYP1A2, SCNN1G, IL1B, SPP1, CD163, CSN1S1,
NPPB, FCGR2A, CCR5, TRAF3, NR1H3, IL17RD, VIPR1, P2RY12, TNFRSF11B, P2RX7, IL2, HSPA4, CYSLTR2, PRCP, IL2RA, AGTR1, ADCYAP1, FOLR2, TXN, HMOX2, AGT, PROC, HRAS, MIR203A, IDO1,
DLL4, WFDC2, PGF, MGP, ADAM10, VIPR2, VNN1, CHRNA7, GDF5, SYK, ADRB2, APP, PLPP6, MSR1, SNAI2, ZFP36, TLR7, THBS1, OTULIN, TNFSF10, UBD, DEFB4A, LEP, PDGFA, GZMA,
ENG, ADGRE2, GHRL, TP53, TIRAP, FOXO4, MAP3K8, ATP6V0A2, CCL3L1, ISG15, C5AR2, CSK, NTS, F2, EFNA2, HSPD1, CCN6, CASP4, NR3C1, TPSAB1, RIPK1, F10, NOX1, PRKD2, CD274,
UCN2, PPARD, UNC5CL, NFKB1, LPIN1, IL23A, CLEC7A, CXCL2, KLRK1, MAPK3, PTGS2, C5, FCGR1A, TNFRSF8, CYBA, HBEGF, AGER, HMOX1, IGF1, IL17A, TNIP1, EP300, SGPP2, HSD11B1, CHUK,
SCNN1B, LIF, NOX4, IL1R1, MIR146A, GPR84, CTSS, PGR, APOH, SMAD6, OSBPL9, IL21, F2R, IL33, TNFRSF14, ATF2, F2RL1, TNFRSF4, P2RY6, NFATC1, NOTCH1, HCK, YBX3, AR, SLPI,
CTSL, ADRB1, NLRP7, HLA-C, NOS3, IL22, IRAK1, IFNB1, FEM1A, MUC1, OTUD7B, BDKRB1, PDLIM2, MIR146B, IL13, BST2, KDM1A, GNAI1, NOD2, IL37, CHI3L1, MIF, RELA, IL21R, KLF2,
TLR8, TACR1, ATG16L1, IL1R2, FLT1, TNFRSF10A, IL10, IL27, CD276, CXCL1, MATN3, NR1I3, CRP, SOCS1, EZR, FASLG, LY96, MSN, TIMP2, STEAP4, CCL26, C1QTNF3, PTX3, MIR149, NFATC2,
LTB4R2, HDLC3, SIRT1, ADCYAP1R1, EZH2, CXCL10, ITGB3, KNG1, ACKR2, FOSL1, RDX, TIMP1, CD36, SMAD7, MEFV, NOS1, FCER2, BTRC, ATP2A2, CCN2, TNFSF11, ADIPOQ, BMP2, OSCAR, GAS6,
PRKCD, COL17A1, LBP, NAMPT, SOCS3, PIN1, MS4A6A, PON1, HSD3B2, CMKLR1, CD300A, HRH4, SMPD3, ELANE, NPY, OPRM1, CARD9, CD8A, IL12A, TGFB3, FAS, LIPG, MAPK14, HFE, MAPK1,
CD226, MAPT, CRH, SLAMF7, CTNNB1, TWIST1, PPIA, WNT5A, STAT6, HTT, SLIT3, NR4A2, PLA2G7, NFKBIA, VCAM1, TLR9, MRC1, MARCO, F7, KLK3, MMP1, SIGLEC1, STAT1, CNR1, STAT5A,
TNFSF4, ACACB, PTPN1, PSD, SOD2, CD47, MIR205, HTR2A, TLR5, LPA, TNFRSF6B, HSP90AA1, PLAU, ITGA1, TLR3, TNFSF13B, FADS2, HSD3B1, FOXP3, S100A9, CD40, ANO1, ABCC6, SLC39A8, TAC1,
ENPP2, S100A8, ANXA1, CXCR4, SFTPA1, ADORA2A, CFLAR, F3, TNF, GSN, HAVCR2, CCL3, S100A7, LTA, DDIT3, MIR20A, SERPINE1, CASR, CCL20, CYBB, PTGS1, VEGFA, CPB2, THBD, PROCR,
ITGAM, LEPQTL1, AOC3, ANGPT2, IL12B, SELL, ABCC11, MAPKAPK2, ADORA2B, PRDX2, OXT, PTGER4, SIGLEC11, GPR132, S100A4, ITGA4, IL23R, SPHK1, MYH9, SLC2A1, ABCG2, PTAFR, IL36G, AICDA, P2RY14,
LPIN2, CD68, IFNL1, NOD1, PON3, TNFRSF1A, TNFSF18, AKR1B1, TEK, TNFSF15, MAPK8, FPR2, ALOX15, TNFRSF1B, ETS2, FADS1, RBP4, DMP1, NCOR2, PAPPA, IKBKB, ANGPTL2, DUSP1, COL2A1, PTPN2,
KLF15, ICAM1, ACKR3, CD44, ALOX5, IL6R, CX3CL1, PTGER2, IRGM, KHK, PYY, PVR, CDK6, JUN, KLF5, CELA3B, IL7R, C4BPB, PIK3CA, IL4, CREB1, S1PR2, CCL2, CST3, EIF2AK2,
CGA, IRAK3, JAK2, PTHLH, HNF1A, S100B, MMP8, OSM, MIR138-1, INS, AHSG, RHOA, MMP2, IL18, IL11, CEBPB, BTK, TNFSF14, PIM2, HP, CASP6, PDGFB, LEPR, FNDC1, PTGER3,
PSMD4, PIK3CD, RELB, RET, TMBIM6, HRG, APOA4, MGAT4A, PRKCZ, RIGI, HABP2, ADAM15, MYC, MERTK, ADM, BMP6, MIR223, CYP2E1, LTB, HMGB1, CX3CR1, TLR4, PRKRA, LTBR, NQO1,
APOA1, ATF3, ANGPT1, SNCA, KLRB1, MIR155, CASP1, TFF3, CXADR, GSK3B, CXCL5, IL1A, KLF6, SAA1

Set: proinflammatory
